Organism: Gallus gallus
Source: Gene Ontology annotations
Aspect: biological process
Evidence codes: IBA biological aspect of ancestor; IEA electronic annotation

Genes annotated directly (2):
- IARS: involved in, IEA; IBA
- IARS2: involved in, IEA; IBA

GO term: isoleucyl-tRNA aminoacylation
The process of coupling isoleucine to isoleucyl-tRNA, catalyzed by isoleucyl-tRNA synthetase. The isoleucyl-tRNA synthetase is a class-I synthetase. The activated amino acid is transferred to the 2'-OH group of a isoleucine-accetping tRNA. The 2'-O-aminoacyl-tRNA will ultimately migrate to the 3' position via transesterification.
Identifier: GO:0006428
Parent terms: is a tRNA aminoacylation for protein translation
